# TIMM50

Organism: Homo sapiens
Source: miEAA, NPInter mature

microRNAs (16):
- hsa-miR-143-3p
- hsa-miR-154-3p
- hsa-miR-28-3p
- hsa-miR-3167
- hsa-miR-324-3p
- hsa-miR-329-3p
- hsa-miR-362-5p
- hsa-miR-370-3p
- hsa-miR-377-3p
- hsa-miR-4458
- hsa-miR-493-5p
- hsa-miR-582-3p
- hsa-miR-615-3p
- hsa-miR-6884-5p
- hsa-miR-7-2-3p
- hsa-miR-876-5p
